Organism: Homo sapiens
Source: Harmonizome dataset HMDB Metabolites of Enzymes
Set type: metabolite
Association: protein-metabolite associations by manual literature curation
Measurement: association by literature curation

Genes (34):
APOA1, APOA4, APOA5, APOB, APOC3, APOE, CD36, CEL, CES1, CETP, CPT1A, CPT1B, CPT2, DGAT1, DGAT2, LIPA, LIPC, LIPE, LIPF, LIPG, LPL, MGLL, MOGAT1, MOGAT2, MOGAT3,
MTTP, P4HB, PLB1, PNLIP, PNLIPRP1, PNLIPRP2, PNPLA3, PNPLA4, SLC27A1

Set: TG(20:3n6/18:2(9Z,12Z)/20:4(5Z,8Z,11Z,14Z))
Link: http://www.hmdb.ca/metabolites/HMDB53834
